PPI Hubs BioGRID 2018
Organism: Caenorhabditis elegans
Source: WormEnrichr
Each entry lists interaction partners of the named gene.

meg-2: vab-3, let-413, pat-12, W03D8.8, eya-1, imb-2
kin-10: vab-3, pat-12, mbk-2, let-756, eya-1, atf-2, gei-4
C49G7.1: unc-23, C05C8.7, F54B11.5, dyn-1, F33E11.3, mup-2, melo-1
F52C6.3: gad-1, gst-23, npr-10, zim-3, gip-1, F52C6.3
par-5: Y51H4A.8, let-756, lag-1, pop-1, C53D6.6, zyg-8
npp-11: npp-1, nhr-171, imb-3, rad-54.L, cpr-5, csn-4, plk-1
rfc-4: rpn-9, rfc-3, rfc-1, K09A11.1, Y57G11C.22, F44B9.8, hpr-17
F37C4.5: mdt-18, scrm-8, scrm-7, scrm-5, gst-23, sta-1
icd-1: icd-2, prx-19, rsp-8, nob-1, C16A3.5, aak-2, let-60
let-767: rpl-18, mdt-15, T28H10.2, uri-1, ebp-2, rpn-2, ubh-4
npp-20: tmem-39, vps-39, F49E10.4, flh-1, spk-1, sec-16A.1, csn-5
secs-1: szy-5, cnx-1, slfl-5, F53G12.4, twnk-1, abl-1, secs-1
cul-1: sgt-1, asna-1, Y37D8A.16, skr-1, ubql-1, zer-1, asp-3
ubql-1: arrd-11, taf-9, cul-1, ubq-2, gcl-1, cpf-2, nhr-111
asna-1: cul-1, cee-1, apy-1, spig-17, pqn-54, Y71G12B.27, M01H9.2, ZC434.8
pkc-2: par-6, col-77, clec-76, gst-39, cbs-2, oac-1, erp-44.1
T27A3.1: pat-12, mtx-2, dnc-5, ces-1, lit-1, dyb-1, gei-4, aldo-2
ztf-17: alp-1, ubxn-1, uso-1, mig-5, mrt-2, slfl-5, nmad-1
rla-0: del-4, rplp-1, ZK849.1, mat-3, T06E6.10, dlc-1, nhr-91
unc-97: F54B11.7, C39D10.7, ant-1.1, F57G12.2, Y39B6A.1, rsu-1, F46F11.7, unc-95
let-92: vab-3, vps-39, ZK849.1, ppfr-4, gei-4, trp-2, rsa-1
Y44E3A.6: vab-3, pat-12, pha-4, npp-19, lit-1, gei-4
ceh-40: mdt-29, swsn-1, inso-1, col-20, unc-62, R02F2.5
zyg-9: T04A8.7, ttc-5, C53B7.3, tac-1, F58F12.1, nhr-6
CELE Y59A8B.10: hrpk-1, snr-2, ndc-80, gad-1, rsa-2, knl-3, cye-1
T11B7.1: K05B2.4, let-413, sorb-1, gkow-1, slfl-5, pqn-54, F31E3.2
C13F10.2: xbp-1, cogc-2, cox-5B, dnc-1, tac-1, gpr-1, spdl-1, lev-11
akt-2: ppgn-1, T28C6.7, gsp-3, pal-1, K08C7.1, rpl-7
psr-1: F36G3.1, Y39B6A.34, inso-1, ced-12, php-3, tac-1, ced-5
sqv-4: vha-16, R07E3.7, apc-11, sqv-4, imb-2, smo-1
rpn-1: rpt-2, inso-1, hsp-1, T28C6.7, B0252.3, ubq-1, nhr-6
F31E3.2: unc-23, T11B7.1, T19D12.5, T21B6.3, rnf-1, srx-41, unc-62, F19C7.5
spd-2: col-139, sas-7, unc-129, spd-5, col-97, cyld-1, plk-1
abu-10: mig-6, F30H5.3, K08E7.5, Y39B6A.1, fbl-1, crmb-1, abu-14, gpd-3
fbl-1: mcm-6, apc-11, ZK849.1, abu-10, lin-37, zyg-8
arrd-11: mrpl-54, piki-1, dnj-27, epn-1, alx-1, ubql-1
uev-1: ubc-13, eef-2, ndk-1, rml-1, B0432.8, lin-35, K12D12.5, nhr-91
add-1: F08F3.4, unc-116, rps-6, rps-5, R05G6.10, lin-7, selt-1.1
syp-3: syp-1, nssp-83, sfxn-1.1, CC8.1, grl-24, atz-1, gras-1, F54D10.5
anmt-2: cox-4, men-1, lst-1, thum-1, hsp-90, syg-1, memi-3, par-3
